PD230823
Homo sapiens, Probes & Drugs

Targets (8):
- ALDH1A1 (aldehyde dehydrogenase 1 family member A1): biochemical pActivity 4.5
- HPGD (15-hydroxyprostaglandin dehydrogenase): biochemical pActivity 4.5
- HSD17B10 (hydroxysteroid 17-beta dehydrogenase 10): biochemical pActivity 4.6
- HTT (huntingtin): biochemical pActivity 4.45
- KDM4E (lysine demethylase 4E): biochemical pActivity 4.75
- MAPT (microtubule associated protein tau): biochemical pActivity 5.1
- RORC (RAR related orphan receptor C): biochemical pActivity 5.45
- SKA: biochemical pActivity 5.41
